GO term: N-acetylglucosaminylphosphatidylinositol deacetylase activity
Species: Danio rerio
Database: Gene Ontology annotations
Description: Catalysis of the reaction: N-acetyl-D-glucosaminylphosphatidylinositol + H2O = D-glucosaminylphosphatidylinositol + acetate. This reaction is the second step of the biosynthesis of glycosylphosphatidylinositol (GPI), used to anchor various eukaryotic proteins to the cell-surface membrane.
Identifier: GO:0000225
Parent terms: is a hydrolase activity, acting on carbon-nitrogen (but not peptide) bonds, in linear amides; is a deacetylase activity
Aspect: molecular function
Evidence codes: IBA biological aspect of ancestor; IEA electronic annotation

Genes annotated directly (1):
- pigl (phosphatidylinositol glycan anchor biosynthesis, class L): enables, IEA; IBA
